microRNA set: AC025335.1
Species: Homo sapiens
Database: miEAA, NPInter mature

microRNAs (1):
hsa-miR-106a-3p
